Module: CD28 costimulation (M12)
Species: Homo sapiens
Database: Blood transcription modules (Li and others, 2014)

Genes (10):
CD24, LAT /// SPNS1, LCK, CD28, SH2D1A, LIME1, GRAP2, THEM4, CHST15, TRAT1
